# protein-lysine N-methyltransferase activity

Organism: Gallus gallus
Source: Gene Ontology annotations
Aspect: molecular function
Evidence codes: IBA biological aspect of ancestor; IEA electronic annotation; ISS sequence or structural similarity

Catalysis of the transfer of a methyl group from S-adenosyl-L-methionine to the epsilon-amino group of a lysine residue in a protein substrate.

Genes annotated directly (9):
- EEF1AKMT1 (eukaryotic translation elongation factor 1 alpha lysine methyltransferase 1): enables, IEA; ISS; IBA
- EEF2KMT (eukaryotic elongation factor 2 lysine methyltransferase): enables, IBA
- FAM173A (family with sequence similarity 173 member A): enables, IEA; IBA
- SETD6 (SET domain containing 6): enables, IEA; ISS; IBA
- SETD7 (SET domain containing lysine methyltransferase 7): enables, IEA; IBA
- SMYD2 (SET and MYND domain containing 2): enables, IEA; ISS
- SMYD4 (SET and MYND domain containing 4): enables, IEA; ISS
- SMYD5 (SMYD family member 5): enables, IEA; ISS
- VCPKMT (valosin containing protein lysine methyltransferase): enables, IBA

Genes annotated directly: enables, IEA (8):
- ASH1L (ASH1 like histone lysine methyltransferase)
- ATPSCKMT (ATP synthase c subunit lysine N-methyltransferase)
- EHMT1 (euchromatic histone lysine methyltransferase 1)
- EZH1 (enhancer of zeste 1 polycomb repressive complex 2 subunit)
- METTL21C (methyltransferase like 21C)
- METTL22 (methyltransferase like 22)
- SETD2 (SET domain containing 2)
- SETD4 (SET domain containing 4)

Genes annotated directly: enables, IBA; IEA (5):
- ETFBKMT (electron transfer flavoprotein beta subunit lysine methyltransferase)
- METTL10 (methyltransferase like 10)
- METTL13 (methyltransferase like 13)
- METTL21A (methyltransferase like 21A)
- LOC431092 (endothelin-converting enzyme 2-like)

Further genes annotated to more specific terms (28):
- CAMKMT (calmodulin-lysine N-methyltransferase)
- DOT1L (DOT1 like histone lysine methyltransferase)
- EZH2 (enhancer of zeste 2 polycomb repressive complex 2 subunit)
- JARID2 (jumonji and AT-rich interaction domain containing 2)
- KMT2A (lysine methyltransferase 2A)
- KMT2C (lysine methyltransferase 2C)
- KMT2D (lysine methyltransferase 2D)
- KMT5A (lysine methyltransferase 5A)
- KMT5B (lysine methyltransferase 5B)
- LOC107050768 (histone-lysine N-methyltransferase SETD1A-like)
- MECOM (MDS1 and EVI1 complex locus)
- N6AMT1 (N-6 adenine-specific DNA methyltransferase 1 (putative))
- NSD1 (nuclear receptor binding SET domain protein 1)
- PRDM16 (PR/SET domain 16)
- PRDM2 (PR/SET domain 2)
- PRDM6 (PR/SET domain 6)
- PRDM8 (PR/SET domain 8)
- SETBP1 (SET binding protein 1)
- SETD1A (SET domain containing 1A)
- SETD5 (SET domain containing 5)
- SETDB1 (SET domain bifurcated histone lysine methyltransferase 1)
- SETDB2 (SET domain bifurcated 2)
- SMYD1 (SET and MYND domain containing 1)
- SMYD3 (SET and MYND domain containing 3)
- SUV39H2 (suppressor of variegation 3-9 homolog 2)
- TP53BP1 (tumor protein p53 binding protein 1)
- WHSC1 (Wolf-Hirschhorn syndrome candidate 1)
- WHSC1L1 (Wolf-Hirschhorn syndrome candidate 1-like 1)

Identifier: GO:0016279
Synonyms: protein (lysine) methyltransferase activity; protein lysine methylase activity
Parent terms: is a protein methyltransferase activity; is a lysine N-methyltransferase activity
Child terms with annotated genes: calmodulin-lysine N-methyltransferase activity (1); histone H3K79 methyltransferase activity (1); histone H4K20 methyltransferase activity (6); histone H3K4 methyltransferase activity (13); histone H3K9 methyltransferase activity (10); histone H3K36 methyltransferase activity (9); histone H3K27 methyltransferase activity (4); histone H4K12 methyltransferase activity (1)
